Transcription factor: ONECUT3 (one cut homeobox 3)
Species: Homo sapiens
Database: ChEA3 tissue library, brain
Content: genes co-expressed with the factor in samples of this tissue

Co-expressed genes (300):
ONECUT2, NEFM, ONECUT1, LBX1, STMN2, FIMP1, SMPD3, NEFL, GDAP1L1, INA, SCML4, NKX6-3, NXPH4, GPC2, L1CAM, LA16C-349E11.1, NSG1, P2RX3, PAX2, CRMP1, KIF26A, TUBB2B, DUSP4, TLCD3B, SLC5A7,
RP11-710E1.1, SOX14, HCN4, CLNS1AP1, SHC2, MAB21L2, STMN4, NGFR, XPR1, FGF18, CYP2A13, ISLR2, JPT1, GAP43, SNX18P24, MNX1, XKR4, FABP6, GLRA2, VGF, MLLT11, ANO7L1, SLC35F4, MANEAL, ELAVL3,
MEIS2, DCX, PHF21B, RBM20, TMEFF1, DPYSL5, AP1S2, EBF1, FIGNL2, CELF3, NELL1, NREP, SBK1, GREM2, RAB3B, CD24, TRIM67, PKIA, GNG4, PTPRH, KIF21B, MAP6, ELAVL4, MAP1B, PCDHA4,
TUBB3, SYT4, ISL1, PLPPR1, NCAM1, PHOX2B, GPR45, MAGEA4, PBX1, SEMA3C, EFNA3, PCDHGB6, TUBA1A, DRD2, LBH, RXFP3, SLC6A5, PAFAH1B3, DPYSL3, GPR173, KDM6B, NKX6-1, PLPPR3, RBP1, IGLON5,
ZMIZ1, ISL2, CSNK1E, DUSP8, RBFOX2, GNG2, EBF3, CCNI, TMEM35A, LMBR1L, VAT1, RPRM, MYT1, ELAVL2, PLB1, ZNF764, RP11-702C7.2, THSD7A, LHX3, TLE1P1, DPYSL4, DCC, FBLL1, REM2, XKR7,
HOXB3, GRAMD4P8, KCNH2, BACH2, SLC6A18, ACHE, CACNA1H, CHAT, MARCHF4, RP11-374M1.10, MAGEL2, SLIT3, KLHL35, GAB2, TMSB10, LIN28B, PCDHA2, SMARCA4, DDAH2, PIK3R3, KIDINS220, DNAJB5, MEIS3, GDF11, HOXD3,
NOL4L, SEZ6L2, HOXC4, PLXNA3, PCBP4, TMEM132E, SESTD1, TTC28, CASK, LHX5, ZNF618, MARCKSL1, ATCAY, NOVA2, CTD-2335O3.2, HCRTR1, CYTH2, IRGQ, FNBP1L, SRRM4, CIAO2AP2, SNX18P13, PCDHGB4, CD200, SST,
THSD7B, GABRR1, CRACD, RPL12P36, SH2D3C, PHOX2A, TSHZ3, MEX3B, CELSR3, RP11-1E1.2, KIAA1549, SCRT2, BASP1, ETV3L, NKAIN1, GRK5, ASXL3, GREB1L, JARID2, ARID3A, CCDC112, EVL, REEP1, ARID3B, MEIS1,
CHST8, TPSG1, KDM5B, PBX2P1, VSX2, PGM2L1, PCDHB2, SLCO5A1, ZNF608, SSH2, EFNA2, HOXA3, WDR86, SCUBE1, GRIK3, RP11-145O15.2, AKR1C2, SHROOM2, MACO1, LHX4, MAML3, RXRG, ADAM5, POU6F2, ZNF839,
FRS3, LCK, CCDC184, HOXB5, FAR2P1, RNF152, CACNA2D2, ZKSCAN1, MEX3A, GSK3B, SAG, TMEM169, CACNG4, ACVR2B, RP11-415I12.2, PCBP2, H3-3A, ECEL1, RNF44, EIF1B, FNDC5, ZC2HC1A, CHRNA5, SLIT2, PPP1R1A,
TBX20, FAM241B, ARK2C, CABP2, KLF7, ARHGAP36, MIDN, ACSL4, TFAP2A, TRO, DCAF7, HOXB4, FBXL19, AKR1C1, MPV17L2, C22orf42, KCNB2, NOVA1, MPP3, VAT1L, NSD3, AC255093.1, GPR50, MMP15, AC009336.19,
C19orf73, ZNF697, MTCL3, NRG1, IRX1, ZSWIM5, RP11-834C11.7, NR5A2, MAPK8, TES, CMIP, PRKAR2A, NKX1-1, MAGED4B, SEPTIN6, RPL12P40, RP11-207F8.1, CRABP2, RUNX1T1, ACTG1, TSHZ2, ESRRG, PRKX, PARP6, DAAM1
